Organism: Mus musculus
Source: miEAA, GO Annotations indirect mature

microRNAs (5):
- mmu-miR-124-3p
- mmu-miR-136-5p
- mmu-miR-24-3p
- mmu-miR-541-5p
- mmu-miR-15a-5p

microRNA set: sensory perception of bitter taste (GO:0050913)
